BMP2 signaling TAK1
Homo sapiens, INOH, ConsensusPathDB

Genes (15):
- BMPR1B (bone morphogenetic protein receptor type 1B)
- MAPK11 (mitogen-activated protein kinase 11)
- MAPK13 (mitogen-activated protein kinase 13)
- MAPK14 (mitogen-activated protein kinase 14)
- BMP2 (bone morphogenetic protein 2)
- MAP2K3 (mitogen-activated protein kinase kinase 3)
- MAP2K6 (mitogen-activated protein kinase kinase 6)
- BMPR1A (bone morphogenetic protein receptor type 1A)
- XIAP (X-linked inhibitor of apoptosis)
- TAB1 (TGF-beta activated kinase 1 (MAP3K7) binding protein 1)
- MAP3K7 (mitogen-activated protein kinase kinase kinase 7)
- MAPK12 (mitogen-activated protein kinase 12)
- ATF2 (activating transcription factor 2)
- BMPR2 (bone morphogenetic protein receptor type 2)
- SMAD6 (SMAD family member 6)
